Organism: Homo sapiens
Source: Probes & Drugs

Targets (8):
- AURKA (aurora kinase A): inhibitor; biochemical pActivity 7.24
- AURKB (aurora kinase B): biochemical pActivity 6.07
- AURKC (aurora kinase C): inhibitor
- EIF2AK2 (eukaryotic translation initiation factor 2 alpha kinase 2): biochemical pActivity 4.82
- GSK3A (glycogen synthase kinase 3 alpha): biochemical pActivity 7.62
- GSK3B (glycogen synthase kinase 3 beta): inhibitor; biochemical pActivity 7.66
- LRRK2 (leucine rich repeat kinase 2): biochemical pActivity 6.28
- SRC (SRC proto-oncogene, non-receptor tyrosine kinase): inhibitor; biochemical pActivity 7.09

Compound: GSK-3 inhibitor XIII
